Compound: NSC95097
Species: Homo sapiens
Database: Probes & Drugs

Targets (11):
- CHRNA10 (cholinergic receptor nicotinic alpha 10 subunit): biochemical pActivity 6.52
- CHRNA2 (cholinergic receptor nicotinic alpha 2 subunit): biochemical pActivity 6.52
- CHRNA3 (cholinergic receptor nicotinic alpha 3 subunit): biochemical pActivity 6.52
- CHRNA4 (cholinergic receptor nicotinic alpha 4 subunit): biochemical pActivity 6.52
- CHRNA5 (cholinergic receptor nicotinic alpha 5 subunit): biochemical pActivity 6.52
- CHRNA6 (cholinergic receptor nicotinic alpha 6 subunit): biochemical pActivity 6.52
- CHRNA7 (cholinergic receptor nicotinic alpha 7 subunit): biochemical pActivity 6.52
- CHRNA9 (cholinergic receptor nicotinic alpha 9 subunit): biochemical pActivity 6.52
- CHRNB2 (cholinergic receptor nicotinic beta 2 subunit): biochemical pActivity 6.52
- CHRNB3 (cholinergic receptor nicotinic beta 3 subunit): biochemical pActivity 6.52
- CHRNB4 (cholinergic receptor nicotinic beta 4 subunit): biochemical pActivity 6.52
